Organism: Homo sapiens
Source: Orphanet rare diseases and associated genes

Associated genes (4):
- ATRX (ATRX chromatin remodeler): biomarker tested, PMID:39848278
- NF1 (neurofibromin 1): biomarker tested, PMID:39848278
- CDKN2B (cyclin dependent kinase inhibitor 2B): biomarker tested, PMID:29564591
- CDKN2A (cyclin dependent kinase inhibitor 2A): biomarker tested, PMID:39848278

Disease: High-grade astrocytoma with piloid features
Identifier: ORPHA:715721
Parent terms: is a High-grade astrocytoma; is a Pediatric circumscribed astrocytic glioma
